Organism: Homo sapiens
Source: Harmonizome dataset COSMIC Cell Line Gene CNV Profiles
Set type: cell line
Association: gene-cell line associations by copy number variation of gene across cell lines
Measurement: copy number variation by microarray

High copy number (13):
MYCNOS, MYCN, OR4K5, OR4K2, OR4K1, OR4N2, SNORA40, IGHG1, IGHE, IGHD, ADAM6, FAM30A, LINC00226

Low copy number (9):
- EVI2A (ecotropic viral integration site 2A)
- EVI2B (ecotropic viral integration site 2B)
- OMG (oligodendrocyte myelin glycoprotein)
- GRID2 (glutamate ionotropic receptor delta type subunit 2)
- NF1 (neurofibromin 1)
- NAALADL2-AS3 (NAALADL2 antisense RNA 3)
- UGT2B28 (UDP glucuronosyltransferase family 2 member B28)
- SMARCA4 (SWI/SNF related BAF chromatin remodeling complex subunit ATPase 4)
- NAALADL2 (N-acetylated alpha-linked acidic dipeptidase like 2)

Gene list: SNU-398
